TG(18:2(9Z,12Z)/24:0/20:4(8Z,11Z,14Z,17Z))
Homo sapiens, Harmonizome dataset HMDB Metabolites of Enzymes

Link: http://www.hmdb.ca/metabolites/HMDB52496
Set type: metabolite
Association: protein-metabolite associations by manual literature curation
Measurement: association by literature curation

Genes (34):
- APOA1 (apolipoprotein A1)
- APOA4 (apolipoprotein A4)
- APOA5 (apolipoprotein A5)
- APOB (apolipoprotein B)
- APOC3 (apolipoprotein C3)
- APOE (apolipoprotein E)
- CD36 (CD36 molecule (CD36 blood group))
- CEL (carboxyl ester lipase)
- CES1 (carboxylesterase 1)
- CETP (cholesteryl ester transfer protein)
- CPT1A (carnitine palmitoyltransferase 1A)
- CPT1B (carnitine palmitoyltransferase 1B)
- CPT2 (carnitine palmitoyltransferase 2)
- DGAT1 (diacylglycerol O-acyltransferase 1)
- DGAT2 (diacylglycerol O-acyltransferase 2)
- LIPA (lipase A, lysosomal acid type)
- LIPC (lipase C, hepatic type)
- LIPE (lipase E, hormone sensitive type)
- LIPF (lipase F, gastric type)
- LIPG (lipase G, endothelial type)
- LPL (lipoprotein lipase)
- MGLL (monoglyceride lipase)
- MOGAT1 (monoacylglycerol O-acyltransferase 1)
- MOGAT2 (monoacylglycerol O-acyltransferase 2)
- MOGAT3 (monoacylglycerol O-acyltransferase 3)
- MTTP (microsomal triglyceride transfer protein)
- P4HB (prolyl 4-hydroxylase subunit beta)
- PLB1 (phospholipase B1)
- PNLIP (pancreatic lipase)
- PNLIPRP1 (pancreatic lipase related protein 1)
- PNLIPRP2 (pancreatic lipase related protein 2 (gene/pseudogene))
- PNPLA3 (patatin like domain 3, 1-acylglycerol-3-phosphate O-acyltransferase)
- PNPLA4 (patatin like domain 4, phospholipase and triacylglycerol lipase)
- SLC27A1 (solute carrier family 27 member 1)
